microRNA set: inositol hexakisphosphate binding (GO:0000822)
Species: Homo sapiens
Database: miEAA, GO Annotations indirect mature

microRNAs (31):
- hsa-miR-1226-3p
- hsa-miR-1251-3p
- hsa-miR-130b-3p
- hsa-miR-150-5p
- hsa-miR-155-5p
- hsa-miR-205-5p
- hsa-miR-2116-3p
- hsa-miR-23b-3p
- hsa-miR-32-5p
- hsa-miR-320b
- hsa-miR-33a-5p
- hsa-miR-3606-3p
- hsa-miR-365a-3p
- hsa-miR-365b-3p
- hsa-miR-375-3p
- hsa-miR-382-5p
- hsa-miR-455-3p
- hsa-miR-4713-5p
- hsa-miR-493-3p
- hsa-miR-513a-3p
- hsa-miR-513c-3p
- hsa-miR-5189-3p
- hsa-miR-532-3p
- hsa-miR-6796-3p
- hsa-miR-6814-5p
- hsa-miR-6818-3p
- hsa-miR-7-5p
- hsa-miR-877-3p
- hsa-miR-92a-3p
- hsa-miR-92b-3p
- hsa-miR-96-5p
